Organism: Gallus gallus
Source: Gene Ontology annotations
Aspect: biological process
Evidence codes: IBA biological aspect of ancestor

Genes annotated directly (2):
- STAU1 (staufen double-stranded RNA binding protein 1): involved in, IBA
- STAU2 (staufen double-stranded RNA binding protein 2): involved in, IBA

GO term: anterograde dendritic transport of messenger ribonucleoprotein complex
The directed movement of a messenger ribonucleoprotein complex along microtubules in nerve cell dendrites towards the postsynapse.
Identifier: GO:0098964
Synonyms: anterograde dendritic transport of mRNA RNP complex
Parent terms: is a anterograde dendritic transport
